type III interferon-mediated signaling pathway (GO:0038196)
Homo sapiens, miEAA, GO Annotations indirect mature

microRNAs (233):
hsa-miR-130a-3p, hsa-miR-27a-3p, hsa-miR-6506-5p, hsa-miR-2682-5p, hsa-miR-4434, hsa-miR-9-5p, hsa-miR-30a-5p, hsa-miR-6890-3p, hsa-miR-1255b-2-3p, hsa-miR-3666, hsa-let-7a-5p, hsa-miR-548az-5p, hsa-miR-6741-3p, hsa-miR-548c-3p, hsa-miR-1247-3p, hsa-miR-4650-3p, hsa-let-7f-5p, hsa-miR-4684-5p, hsa-miR-6764-5p, hsa-miR-106a-3p, hsa-miR-3609, hsa-miR-409-3p, hsa-miR-98-5p, hsa-miR-4524a-3p, hsa-miR-539-3p,
hsa-miR-6804-5p, hsa-miR-4288, hsa-miR-1289, hsa-miR-3714, hsa-miR-1470, hsa-miR-130b-3p, hsa-miR-1304-3p, hsa-miR-1283, hsa-miR-3690, hsa-miR-3613-3p, hsa-miR-619-5p, hsa-miR-6851-5p, hsa-miR-6887-3p, hsa-miR-6755-5p, hsa-miR-454-3p, hsa-miR-522-3p, hsa-miR-4534, hsa-miR-4770, hsa-miR-34a-5p, hsa-miR-340-3p, hsa-miR-373-3p, hsa-miR-17-5p, hsa-miR-34b-5p, hsa-miR-575, hsa-miR-4795-5p,
hsa-miR-5186, hsa-miR-370-3p, hsa-miR-4647, hsa-miR-128-3p, hsa-miR-301b-3p, hsa-miR-632, hsa-miR-381-3p, hsa-miR-3926, hsa-miR-6086, hsa-let-7b-5p, hsa-miR-5191, hsa-miR-4254, hsa-miR-4537, hsa-miR-3190-5p, hsa-miR-6876-3p, hsa-miR-1296-5p, hsa-miR-5591-5p, hsa-miR-4458, hsa-miR-449b-5p, hsa-miR-106b-5p, hsa-miR-6088, hsa-miR-23b-3p, hsa-miR-505-5p, hsa-miR-665, hsa-miR-365a-3p,
hsa-miR-6891-5p, hsa-miR-6827-5p, hsa-miR-3689d, hsa-miR-197-5p, hsa-miR-4294, hsa-miR-573, hsa-miR-4309, hsa-miR-8055, hsa-miR-4646-5p, hsa-miR-346, hsa-miR-4500, hsa-miR-487b-5p, hsa-miR-4772-3p, hsa-miR-125a-5p, hsa-miR-3529-5p, hsa-miR-519d-3p, hsa-miR-6831-5p, hsa-miR-4793-3p, hsa-miR-4667-5p, hsa-miR-224-3p, hsa-miR-5193, hsa-miR-7847-3p, hsa-miR-3658, hsa-miR-1277-3p, hsa-miR-4749-3p,
hsa-miR-3919, hsa-miR-920, hsa-miR-650, hsa-miR-3132, hsa-miR-6749-3p, hsa-miR-4496, hsa-miR-4516, hsa-miR-6880-5p, hsa-miR-8082, hsa-let-7i-5p, hsa-miR-4700-5p, hsa-miR-548ah-5p, hsa-miR-3198, hsa-miR-3173-3p, hsa-miR-6882-5p, hsa-miR-30d-5p, hsa-miR-6516-5p, hsa-miR-3927-3p, hsa-miR-29b-3p, hsa-miR-485-3p, hsa-miR-20a-5p, hsa-miR-6858-3p, hsa-miR-7151-5p, hsa-miR-93-5p, hsa-miR-16-5p,
hsa-miR-593-3p, hsa-miR-6856-5p, hsa-miR-30c-5p, hsa-miR-4662b, hsa-miR-215-5p, hsa-miR-6893-3p, hsa-miR-5187-5p, hsa-let-7c-5p, hsa-miR-1255b-5p, hsa-miR-519b-3p, hsa-miR-181a-5p, hsa-miR-660-3p, hsa-let-7e-5p, hsa-miR-30b-5p, hsa-miR-6832-5p, hsa-miR-1910-3p, hsa-miR-455-3p, hsa-miR-6885-3p, hsa-miR-4708-5p, hsa-miR-129-5p, hsa-miR-5703, hsa-miR-548s, hsa-miR-187-5p, hsa-miR-204-3p, hsa-miR-196a-5p,
hsa-miR-6857-5p, hsa-miR-15b-5p, hsa-miR-487a-5p, hsa-miR-8089, hsa-miR-192-5p, hsa-miR-26b-5p, hsa-miR-4666a-5p, hsa-miR-3116, hsa-miR-7703, hsa-miR-181b-5p, hsa-miR-449c-5p, hsa-miR-4662a-5p, hsa-miR-6511a-5p, hsa-miR-103a-3p, hsa-miR-449a, hsa-miR-379-5p, hsa-miR-6876-5p, hsa-miR-1236-3p, hsa-miR-4638-5p, hsa-miR-1827, hsa-miR-377-5p, hsa-miR-6507-5p, hsa-let-7g-5p, hsa-miR-6758-5p, hsa-miR-519a-3p,
hsa-miR-365b-3p, hsa-miR-1976, hsa-miR-6895-3p, hsa-miR-4275, hsa-miR-6771-3p, hsa-miR-20b-5p, hsa-miR-1307-3p, hsa-miR-548t-5p, hsa-miR-4300, hsa-miR-6090, hsa-miR-205-3p, hsa-miR-4533, hsa-miR-107, hsa-miR-3616-5p, hsa-miR-140-5p, hsa-miR-4476, hsa-miR-6879-3p, hsa-let-7d-5p, hsa-miR-6818-3p, hsa-miR-300, hsa-miR-4531, hsa-miR-4463, hsa-miR-519c-3p, hsa-miR-4426, hsa-miR-30e-5p,
hsa-miR-3192-5p, hsa-miR-24-3p, hsa-miR-15a-5p, hsa-miR-4284, hsa-miR-1252-5p, hsa-miR-4639-5p, hsa-miR-124-3p, hsa-miR-151a-3p, hsa-miR-1915-3p, hsa-miR-155-5p, hsa-miR-4450, hsa-miR-6514-5p, hsa-miR-6849-3p, hsa-miR-6827-3p, hsa-miR-6499-3p, hsa-miR-3182, hsa-miR-34c-5p, hsa-miR-4786-5p, hsa-miR-3612, hsa-miR-3154, hsa-miR-626, hsa-miR-4295, hsa-miR-1255a, hsa-miR-4314, hsa-miR-301a-3p,
hsa-miR-4499, hsa-miR-4676-5p, hsa-miR-508-3p, hsa-miR-769-5p, hsa-miR-654-3p, hsa-miR-143-3p, hsa-miR-210-5p, hsa-miR-6726-5p
